Organism: Mus musculus
Source: MSigDB 2026.2.Mm, Mammalian Phenotype Ontology

Members (13):
Ctnnb1 Drd1 Drd2 Dtnbp1 Gabrb1 Ghsr Git1 Gprin3 Grin2b Hdac4 Htr1b Oprm1 Pomc

Set: MP_ABNORMAL_OPERANT_CONDITIONING_BEHAVIOR
anomaly in the operant conditioning system refers to abnormalities in scheduled controlled behavior; behavioral assessment occurs in an automated chamber where responses are reinforced with food
Exact source: MP:0002803
